Organism: Rattus norvegicus
Source: Rat Genome Database, Mammalian Phenotype annotations

Genes whose perturbation gives this phenotype (1):
- P2ry2 (purinergic receptor P2Y2): PMID:19155635

Phenotype: abnormal portal triad morphology
any structural anomaly of the three vessels of the portal lobule including the bile duct, a terminal branch of the hepatic artery and portal vein, and may also include a lymphatic vessel
Identifier: MP:0008993
Parent terms: is a abnormal portal lobule morphology
